TET1 (tet methylcytosine dioxygenase 1)
Homo sapiens, ChEA3 tissue library, other lower GI

Content: genes co-expressed with the factor in samples of this tissue

Co-expressed genes (300):
ZNF462, ERCC6L2, ZEB2, CCDC88A, RTTN, RP11-536C10.3, ZC3H11D, ANKRD50, ARHGAP28, MGA, TET2, ALMS1, NBEA, HNRNPA1P29, N4BP2, ROBO2, ARID2, AC092881.1, ATF7IP, CLASP2, DYNC2H1, RIF1, LRP6, RP11-5N19.3, ADGRL3,
LRRN3, ZNF280D, TAS2R30, WDR74, RPL17P19, TAS2R64P, RP11-311B14.1, RBMS3, ZNF484, CNTN4, ZNF805, RP11-713H12.2, CTD-2265D6.2, ZNF451, RPL21P109, CEP170, PEG3, ADGRB3, ZNF644, ZNF638, ZNF460, SSBP2, MTRNR2L11, RP11-797J4.1, BLTP1,
KLHL11, ZNF678, RP11-453N18.1, AC019070.1, MBD5, DST, KNTC1, PDE5A, CPLANE1, ZBTB37, ZBED6, ZNF594, CTD-2566J3.2, TAS2R15P, TAS2R46, HDAC1P1, STXBP4, PRDM5, ZNF286A, DNAH14, ASH1L, RO60, PTPRD, PCM1, PHF14,
MYO9A, MAB21L3, PHF3, RP11-491H9.3, PUS7L, FER, POU2F1, CDK6, PHF20L1, MTND6P32, TPH2, UNC5C, ST6GALNAC3, BPTF, USP34, ZZZ3, STAG1, NUP155, AC124312.1, UNC80, MPDZ, SMAD2, ZNF148, POLA1, TPR,
RALGAPA1, TAS2R50, CDK14, RNF169, KMT2A, SCAF8, PYGO1, ZNF518B, MYCBP2, CBX5, BRWD1, RP11-52I18.1, RP11-539G18.1, RP11-648L3.1, MSH6, RP11-17G11.1, JMJD1C, WNK3, TAS2R31, ZNF551, TAS2R63P, HACD3, AL023806.1, ZMYM4, RLF,
GPATCH2L, CNTNAP2, TOGARAM1, LRIG2, FGF13, CH17-64J14.4, HERC1, SLC8A1, NLGN1, BIRC6, TAS2R19, RP11-351O1.4, ZNF519, RP11-556O9.4, BAZ2B, GPR22, MIB1, PPIP5K2, BMPR1A, MATR3, GPR63, AKR1B15, TAS2R43, KLF12, POFUT3,
FLRT2, KCNT2, PSMD10P1, AC000367.1, CLN5, ZNF649, GADL1, MLH3, SEMA3D, ZNF772, ZNF124, APC, AC097721.1, RARB, PCDH9, SACK1A, BRCA2, ZIK1, RP11-432B6.1, HECTD1, ZFYVE9, ATRNL1, CAND1, DCP2, ZNF91,
PCDH18, ZNF254, DICER1, AC073052.1, SMAD5, PGAP1, NEGR1, LIFR, RAD51B, DDHD1, UBE3A, FBXL4, TCF4, RP11-1264N5.1, MYO1B, ARHGAP42, ZNF134, NF1, MMS22L, WRN, ZNF780A, EPHA6, KIAA0825, ASXL3, USP37,
RP11-673D15.8, HINT2P1, AQR, RP11-1023L17.1, TNRC6B, COL19A1, TASOR2, ARHGAP5, SHPRH, NUP205, DMXL1, RP11-201O14.2, CACHD1, SETD2, INPP5F, HYDIN2, HACE1, RP11-749H20.3, ZNF354B, TAS2R13, CCND2, FAT4, RP11-211A18.1, NRIP1, TTC3,
RLIM, QSER1, RP11-277I20.2, RICTOR, CEP192, STOX2, FTH1P25, ZNF480, RBM12B, ZDBF2, RP11-274J7.3, B3GALT2, LRRTM3, PTBP2, RP11-508N12.3, NOPCHAP1, MAPK10, UGGT2, TSBP1, SETBP1, MDN1, TBL1XR1, PHB1P2, KDM5B, TIGD1,
ZNF627, CTD-2554C21.2, B4GALNT2, ZNF141, RP11-406H23.5, ATAD2B, MCM9, RP11-777B9.1, MED13, PHIP, PHACTR2P1, NOVA1, TPRXL, ANAPC1, FOCAD, ICE1, KIDINS220, ZNF587B, ZNF43, RBM12, NUP133, RP11-22B10.3, TP53BP1, SRD5A1, RP11-301M17.2,
RP11-484L7.2, RP11-576C12.1, TXNP6, TUSC3, GPR21, ACVR2B, PIAS2, SP4, PRH2, SP3, ZDHHC15, SESN3, PIK3C3, ZNF792, WDR7, SPRED1, INVS, ANKRD17, MRPS30, PBX1, BRD10, TMEM14EP, TRAPPC3L, NBAS, ATM
